GO term: histone methyltransferase complex
Species: Xenopus laevis
Database: Gene Ontology annotations
Description: A multimeric complex that is able to catalyze the addition of methyl groups to histone proteins.
Identifier: GO:0035097
Parent terms: is a methyltransferase complex; is a nuclear protein-containing complex; part of nucleoplasm
Child terms with annotated genes: ESC/E(Z) complex (8); MLL1/2 complex (13); MLL3/4 complex (1); Set1C/COMPASS complex (12)
Aspect: cellular component
Evidence codes: IDA direct assay; IEA electronic annotation

Genes annotated directly (1):
- wdr77.S (WD repeat domain 77 S homeolog): part of, IDA PMID:23451136

Genes annotated directly: part of, IEA (4):
wdr5.S, kmt2a.S, kmt2a.L, wdr5.L

Further genes annotated to more specific terms (32):
- mcrs1.S (microspherule protein 1 S homeolog)
- prpf31.S (pre-mRNA processing factor 31 S homeolog)
- dydc1.L (DPY30 domain containing 1 L homeolog)
- setd1b.S (SET domain containing 1B S homeolog)
- dpy30.L (dpy-30, histone methyltransferase complex regulatory subunit L homeolog)
- taf6.L (TATA-box binding protein associated factor 6 L homeolog)
- cxxc1.S (CXXC finger protein 1 S homeolog)
- ash2l.L (ASH2 like, histone lysine methyltransferase complex subunit L homeolog)
- ruvbl1.S (RuvB like AAA ATPase 1 S homeolog)
- mcrs1.L (microspherule protein 1 L homeolog)
- ezh2.S (enhancer of zeste 2 polycomb repressive complex 2 subunit S homeolog)
- chd8.L (chromodomain helicase DNA binding protein 8 L homeolog)
- rbbp5.S (retinoblastoma binding protein 5 S homeolog)
- chd8.S (chromodomain helicase DNA binding protein 8 S homeolog)
- kmt2c.S (lysine methyltransferase 2C S homeolog)
- eed.S (embryonic ectoderm development S homeolog)
- pelp1.L (proline, glutamate and leucine rich protein 1 L homeolog)
- setd1a.S (SET domain containing 1A S homeolog)
- rbbp4.L (retinoblastoma binding protein 4 L homeolog)
- eed.L (embryonic ectoderm development L homeolog)
- setd1a.L (SET domain containing 1A L homeolog)
- dpy30.S (dpy-30, histone methyltransferase complex regulatory subunit S homeolog)
- setd1b.L (SET domain containing 1B L homeolog)
- ruvbl2.L (RuvB like AAA ATPase 2 L homeolog)
- rbbp7.L (retinoblastoma binding protein 7 L homeolog)
- dido1.S (death inducer-obliterator 1 S homeolog)
- rbbp4.S (retinoblastoma binding protein 4 S homeolog)
- ring1.L (ring finger protein 1 L homeolog)
- ring1.S (ring finger protein 1 S homeolog)
- aebp2.S (AE binding protein 2 S homeolog)
- ash2l.S (ASH2 like, histone lysine methyltransferase complex subunit S homeolog)
- ezh2.L (enhancer of zeste 2 polycomb repressive complex 2 subunit L homeolog)
